Organism: Mus musculus
Source: Enrichr library MGI Mammalian Phenotype Level 4 2024
Set type: genes associated with a phenotype
Resource: http://www.informatics.jax.org/

Genes (38):
- Tbc1d7 (TBC1 domain family, member 7)
- Rab39b (RAB39B, member RAS oncogene family)
- Kcna1 (potassium voltage-gated channel, shaker-related subfamily, member 1)
- Phf2 (PHD finger protein 2)
- Akt3 (Akt serine/threonine kinase 3)
- Arhgap44 (Rho GTPase activating protein 44)
- Pura (purine rich element binding protein A)
- Ghr (growth hormone receptor)
- Hmga2 (high mobility group AT-hook 2)
- Nbea (neurobeachin)
- Mmut (methylmalonyl-Coenzyme A mutase)
- Taok1 (TAO kinase 1)
- Ddit3 (DNA-damage inducible transcript 3)
- Mecp2 (methyl CpG binding protein 2)
- Chd8 (chromodomain helicase DNA binding protein 8)
- Smarca1 (SNF2 related chromatin remodeling ATPase 1)
- Mocos (molybdenum cofactor sulfurase)
- Mlc1 (megalencephalic leukoencephalopathy with subcortical cysts 1 homolog (human))
- Klf3 (Kruppel-like transcription factor 3 (basic))
- Selenbp1 (selenium binding protein 1)
- Hirip3 (HIRA interacting protein 3)
- Cd81 (CD81 antigen)
- Cyp11b1 (cytochrome P450, family 11, subfamily b, polypeptide 1)
- Wwox (WW domain-containing oxidoreductase)
- Pappa2 (pappalysin 2)
- Fads1 (fatty acid desaturase 1)
- Adipor2 (adiponectin receptor 2)
- Cdkn1b (cyclin dependent kinase inhibitor 1B)
- Pik3r2 (phosphoinositide-3-kinase regulatory subunit 2)
- Slc6a4 (solute carrier family 6 (neurotransmitter transporter, serotonin), member 4)
- Nfix (nuclear factor I/X)
- Pten (phosphatase and tensin homolog)
- Gpr85 (G protein-coupled receptor 85)
- Cdkn1a (cyclin dependent kinase inhibitor 1A)
- Sgta (small glutamine-rich tetratricopeptide repeat (TPR)-containing, alpha)
- Ids (iduronate 2-sulfatase)
- Mbd5 (methyl-CpG binding domain protein 5)
- Slc12a6 (solute carrier family 12, member 6)

Gene list: Increased Brain Weight MP:0002176
